nasal inflammation
Mus musculus (genes given as human orthologs), Harmonizome dataset MPO Gene-Phenotype Associations

local accumulation of fluid, plasma proteins, and leukocytes in the proximal portion of the respiratory passages (Mammalian Phenotype Ontology, MP_0001866)

Link: http://www.informatics.jax.org/searches/Phat.cgi?id=MP:0001866
Set type: phenotype
Association: gene-phenotype associations from phenotyping studies of knockout mice
Measurement: association by various assays depending on phenotype

Genes (11):
- CUX1 (cut like homeobox 1)
- AK7 (adenylate kinase 7)
- TTLL1 (TTL family tubulin polyglutamylase complex subunit L1)
- GPC3 (glypican 3)
- HYDIN (HYDIN axonemal central pair apparatus protein)
- E2F4 (E2F transcription factor 4)
- CEBPE (CCAAT enhancer binding protein epsilon)
- CACNA2D2 (calcium voltage-gated channel auxiliary subunit alpha2delta 2)
- STK36 (serine/threonine kinase 36)
- TP73 (tumor protein p73)
- NPC1 (NPC intracellular cholesterol transporter 1)
